ACSL3 (Homo sapiens): relations recorded in MSigDB transcription factor motif sets

ACSL3 has its expression controlled by GTF3A; JUN; LEF1; NR1H3; PAX4; RORA; RXRB; TEAD1.